Organism: Pseudomonas aeruginosa PAO1
Source: Gene Ontology annotations
Aspect: biological process
Evidence codes: IDA direct assay; IEA electronic annotation

Genes annotated directly (3):
- pagL: involved in, IDA PMID:15611102; IDA PMID:16352835; IDA PMID:16632613
- arnB (UDP-4-amino-4-deoxy-L-arabinose--oxoglutarate aminotransferase): involved in, IEA
- arnA (bifunctional UDP-glucuronic acid decarboxylase/UDP-4-amino-4-deoxy-L-arabinose formyltransferase): involved in, IEA

Further genes annotated to more specific terms (22):
- PA3219 (hypothetical protein)
- waaA (3-deoxy-D-manno-octulosonic acid transferase)
- lpxC (UDP-3-O-[3-hydroxymyristoyl] N-acetylglucosamine deacetylase)
- arnF (4-amino-4-deoxy-L-arabinose-phosphoundecaprenol flippase subunit ArnF)
- lpxD (UDP-3-O-acylglucosamine N-acyltransferase)
- arnC (undecaprenyl-phosphate 4-deoxy-4-formamido-L-arabinose transferase)
- PA1792 (UDP-2,3-diacylglucosamine hydrolase)
- fabZ (3-hydroxyacyl-[acyl-carrier-protein] dehydratase FabZ)
- PA3334 (acyl carrier protein)
- arnD (4-deoxy-4-formamido-L-arabinose-phosphoundecaprenol deformylase ArnD)
- PA5174 (beta-ketoacyl synthase)
- arnT
- arnE (4-amino-4-deoxy-L-arabinose-phosphoundecaprenol flippase subunit ArnE)
- lpxK (tetraacyldisaccharide 4'-kinase)
- lpxB (lipid-A-disaccharide synthase)
- PA3242
- acpP (acyl carrier protein)
- msbA (transporter MsbA)
- PA1869 (acyl carrier protein)
- glmU (bifunctional glucosamine-1-phosphate acetyltransferase/N-acetylglucosamine-1-phosphate uridyltransferase)
- lpxA (acyl-[acyl-carrier-protein]--UDP-N-acetylglucosamine O-acyltransferase)
- PA0011

GO term: lipid A metabolic process
The chemical reactions and pathways involving lipid A, the glycolipid group of bacterial lipopolysaccharides, consisting of four to six fatty acyl chains linked to two glucosamine residues. Further modifications of the backbone are common.
Identifier: GO:0046493
Synonyms: lipid A metabolism
Parent terms: is a phospholipid metabolic process; is a glycolipid metabolic process; is a lipooligosaccharide metabolic process
Child terms with annotated genes: lipid A biosynthetic process (22)
